KEGG_RENIN_ANGIOTENSIN_SYSTEM
Homo sapiens, MSigDB 2026.2.Hs, KEGG legacy pathways

Renin-angiotensin system

Exact source: hsa04614

Members (17):
ACE, ACE2, AGT, AGTR1, AGTR2, ANPEP, CMA1, CPA3, CTSA, CTSG, ENPEP, LNPEP, MAS1, MME, NLN, REN, THOP1
